Curated Gene Ontology annotations of one organism
Evidence codes: ISS sequence or structural similarity

mitochondrial inner membrane (cellular component, GO:0005743)
- mt-cyb (Cytochrome b): located in, ISS

Organism: Galeocerdo cuvier
